Gene list: il1r2
Organism: Homo sapiens
Source: Harmonizome dataset GeneRIF Biological Term Annotations
Set type: biological term
Association: gene-biological term associations from literature-supported statements describing functions of genes
Measurement: association by literature curation
interleukin 1 receptor, type II. The protein encoded by this gene is a cytokine receptor that belongs to the interleukin 1 receptor family. This protein binds interleukin alpha (IL1A), interleukin beta (IL1B), and interleukin 1 receptor, type I(IL1R1/IL1RA), and acts as a decoy receptor that inhibits the activity of its ligands. Interleukin 4 (IL4) is reported to antagonize the activity of interleukin 1 by inducing the expression and release of this cytokine. This gene and three other genes form a cytokine receptor gene cluster on chromosome 2q12. Alternative splicing results in multiple transcript variants and protein isoforms. Alternative splicing produces both membrane-bound and soluble proteins. A soluble protein is also produced by proteolytic cleavage. [provided by RefSeq, May 2012] (NCBI Entrez Gene Database, 7850)

Genes (16):
- IL1B (interleukin 1 beta)
- IL1R1 (interleukin 1 receptor type 1)
- IFNG (interferon gamma)
- BACE1 (beta-secretase 1)
- PDCD1 (programmed cell death 1)
- IL1A (interleukin 1 alpha)
- TNF (tumor necrosis factor)
- IL1R2 (interleukin 1 receptor type 2)
- ANTXR2 (ANTXR cell adhesion molecule 2)
- CXCL8 (C-X-C motif chemokine ligand 8)
- APP (amyloid beta precursor protein)
- BACE2 (beta-secretase 2)
- FLT3 (fms related receptor tyrosine kinase 3)
- TLR4 (toll like receptor 4)
- IL10 (interleukin 10)
- ITGAM (integrin subunit alpha M)
